Moschus leucogaster: curated Gene Ontology annotations
Source: UniProt-GOA
Evidence codes: ISS sequence or structural similarity

mitochondrial inner membrane (cellular component, GO:0005743)
- MT-CYB (Cytochrome b): located in, ISS
